Jensen DISEASES
Organism: Homo sapiens
Source: Enrichr
Each entry lists genes associated with a disease.

## Toxocariasis
Genes: SLC44A2, MIR2861, TCN2, SLC44A1, CD40LG, RNASE3, FARSA

## Tracheitis
Genes: ZBP1, STAG2, B4GALNT2, TUBE1, LCMT2

## Transitional cell carcinoma
Genes: SPACA5B, BRINP1, HEPACAM, SERTAD3, SPACA5, UPK1A

## Trichinosis
Genes: IL4, POMC, TMX3, TMX2, NUMBL, PIK3C2A

## Trichorhinophalangeal syndrome type I
Genes: PCDH20, PCDH9, EIF3H, TRPS1, IKZF1, EXT1

## Trichotillomania
Genes: ABCB6, CLNK, CATIP, DLGAP3, HOXB8

## Tricuspid valve insufficiency
Genes: MC3R, GALNT13, CPB1, PAPPA, CRELD1, TTC1, SLC38A4, SMG6

## Tubular adenocarcinoma
Genes: TUB, HSA-MIR-1914-5P, HSA-MIR-524-5P, SLC25A11, HSA-MIR-499A-3P

## Tyrosinemia type II
Genes: MBTPS2, KRT3, TRPV3, KRT12, CHST6

## UV-sensitive syndrome
Genes: PGBD3, USP7, LIG1, ERCC8, UVSSA, D6R9X7

## Ulnar neuropathy
Genes: MAFF, PDHX, KLHDC2, SERPINI2, SKAP2, EDC4

## Urea cycle disorder
Genes: SLC25A2, ASS1, NAGS, SLC25A13, ACADS

## Urethral stricture
Genes: PLCL1, SCARF1, KLHL24, KLK3, MCU

## Urofacial syndrome
Genes: CHRM3, CNNM2, LRIG2, HPSE, HPSE2, CNNM4

## La Crosse encephalitis
Genes: POLR2A, GPR180, CD40LG, MERTK, PAK6

## Usher syndrome
Genes: CDH23, CLRN1, PCDH15, ADGRV1, MYO7A, USH1G, USH2A, USH1C

## Vaginal discharge
Genes: EXTL3, HP, FLNA, SCLY, TXNL4B, DSPP

## Vaginitis
Genes: CDR1, CD79A, SNORD29, DUSP11, TXK

## Van der Woude syndrome
Genes: TRIM8, SATB2, F13A1, NHLH1, CFAP57, IRF6, GRHL3

## Variegate porphyria
Genes: SULT2B1, FECH, DHX8, HMBS, UROD, UROS, PCBD1

## Venezuelan equine encephalitis
Genes: PRNT, FURIN, SH2D3C, ERF, ERVW-1, PRSS57, TRD-GTC9

## Venous insufficiency
Genes: FOXC2, BLOC1S2, SERPINE1, SYMPK, PARVA

## Vertebrobasilar insufficiency
Genes: MRAS, CENPK, ADGRE2, FBXO7, ZG16B, TCF20, ANO6

## Vestibular neuronitis
Genes: BET1, RTEL1-TNFRSF6B, RTEL1, SNORA75, EIF1, FBXW2

## Vestibular nystagmus
Genes: MED12, CETP, FOXD3, DTNA, FUT2, MYRF

## Visceral heterotaxy
Genes: LEFTY2, ZIC3, CFAP53, NODAL, GALNT11, CFC1, MMP21

## Visual pathway disease
Genes: CLN5, DNAJC5, CLN8, KCTD7, CLN6

## Vitreous detachment
Genes: SLC44A2, SAR1B, LAMA3, KCNMA1, OPTC, PLG, RS1

## Vitreous syneresis
Genes: COL2A1, VCAN, KCNJ13, PRG2, FANCG

## Cranial nerve palsy
Genes: SLC25A16, ELF2, TRAPPC10, PGLS, NT5C3A

## Waardenburg's syndrome
Genes: EDN3, SNAI2, MITF, SOX10, PAX3

## Walker-Warburg syndrome
Genes: FKRP, POMT1, LARGE1, POMT2, CRPPA

## Weaver syndrome
Genes: NUP98, CTTNBP2, PNPLA8, EZH1, EZH2

## Wernicke-Korsakoff syndrome
Genes: PNCK, THTPA, FOXB1, TPK1, KIAA0753, CHAT, TKT, SLC19A2

## West Nile encephalitis
Genes: INVS, OAS2, OAS3, ALYREF, OAS1, OASL

## West Nile fever
Genes: RPS29, STAB2, DEFA1, DEFA1B, CD40LG

## Xanthinuria
Genes: MOCOS, AOX1, XDH, HPRT1, BRD10, CLINT1, SLC2A9

## Xeroderma pigmentosum
Genes: DDB2, ERCC4, ERCC5, ERCC2, ERCC3, XPA, POLH

## Xerophthalmia
Genes: SSB, CDSN, ARSI, ATP6V0A4, TRIM21, DNASE1L1, AGFG2, MTRNR2L5

## Yaws
Genes: EXTL3, TPR, EPB41L3, SEPTIN1, MYH9, CAVIN4, CPZ

